Lmo2 (LIM domain only 2)
Mus musculus, RegNetwork

Targets (719):
1110059G10Rik, 1600020E01Rik, 1700025N23Rik, 1700067K01Rik, 1700102P08Rik, 1700125G02Rik, 2310068J16Rik, 2610035F20Rik, 2610316D01Rik, 2810032G03Rik, 2810459M11Rik, 3110045C21Rik, 4732471J01Rik, 4930402F11Rik, 4930413G21Rik, 4930425O10Rik, 4930480G23Rik, 8430431K14Rik, A330033J07Rik, AA465934, Abcb10, Abcg5, Abl1, Acadvl, Acss2os,
Actr1a, Adamtsl1, Adgrl4, Adipoq, AI314278, Ajm1, Akr1b1, Alx3, Angpt1, Ank2, Ap2b1, Ap4b1, Apc2, Apeh, Aqp4, Asic4, Astn1, Atp13a3, Atp2c1, Atp5pd, Atp6v0a4, Atp6v0d2, B230323A14Rik, BC004004, BC028528,
BC061194, Bcas2, Bcl11a, Bcl3, Bend3, Bex2, Bmp6, C130083M11Rik, Ca7, Cabp2, Camsap2, Capn1, Cblif, Ccdc141, Ccdc148, Ccdc82, Ccdc85b, Ccl27a, Ccng2, Cdh1, Cdk5rap2, Cdk6, Cela1, Cenatac, Cep95,
Cfap276, Chd1, Chga, Cideb, Cilp2, Cimap1b, Cirbp, Ckmt1, Clptm1, Cnnm2, Cnot3, Cnot6l, Col12a1, Col4a3, Colec11, Commd5, Cox7c, Cpeb4, Csdc2, Csf2, Csgalnact1, Cuedc1, Cyb5d1, Cyp26a1, D430036J16Rik,
Ddr1, Deaf1, Dennd2d, Dimt1, Dlx1, Dlx3, Dnaja4, Dnajc18, Dner, Dnmt3a, Dnttip1, Doc2g, Donson, Dqx1, Dtymk, Dus2, Dynll2, Ehbp1l1, Ei24, Eif5, Elmo1, Elmo2, Elp5, En1, Enpep,
Epha2, Epha4, Epor, Erbb3, Erp29, Espn, Esrp2, Etv2, Ezr, Fev, Fhdc1, Fibin, Fkbp2, Foxa2, Foxo4, Gad1os, Gata1, Gata2, Gata3, Gata3un, Gdpd3, Gfi1, Gjd2, Gm10532, Gm10658,
Gm13375, Gm13582, Gm15413, Gm3279, Gm5547, Gm6260, Gm6644, Gm6994, Gm9895, Gpc2, Gpr12, Gpx4, Grid2, H4c3, Hars1, Hic1, Hid1, Hnrnpa0, Hoxa10, Hoxc9, Hoxd10, Hoxd9, Htra3, Ift43, Igsf1,
Ikzf3, Il25, Ing3, Inha, Iqgap1, Irx4, Isyna1, Itga3, Jade1, Jarid2, Kars1, Kat2a, Katnb1, Kcna10, Kcnf1, Kcnj16, Kcnk3, Kctd1, Kdm5a, Khdc4, Kmt2b, Kpna3, Krt19, Krt72, Krtap10-33,
Krtap10-4, Krtap4-7, Lcat, Ldb1, Ldb2, Lgr6, Lhx6, Lifr, Lims1, Lmf1, Lmo3, Lonrf1, Lrat, Lrp2, Lrp5, Lrrc8d, Lta4h, Lyl1, Lypla2, Lzts2, Mab21l2, Macir, Macroh2a3, Map3k7, Map4k5,
Mark2, Matn1, Max, Med16, Micall2, Mir106b, Mir1192, Mir1193, Mir1197, Mir1249, Mir124a-2, Mir127, Mir130c, Mir136, Mir17, Mir17hg, Mir18, Mir184, Mir1941, Mir1946a, Mir1950, Mir1958, Mir19a, Mir19b-1, Mir20a,
Mir21b, Mir25, Mir299a, Mir3064, Mir3076, Mir323, Mir324, Mir329, Mir3470a, Mir3473b, Mir3473d, Mir378a, Mir378b, Mir380, Mir3967, Mir3970, Mir411, Mir432, Mir434, Mir451a, Mir494, Mir5097, Mir5114, Mir5118, Mir5122,
Mir5130, Mir6236, Mir6350, Mir6366, Mir6372, Mir6379, Mir6385, Mir6391, Mir6407, Mir6409, Mir6412, Mir6541, Mir669n, Mir679, Mir688, Mir690, Mir694, Mir697, Mir698, Mir7-1, Mir700, Mir704, Mir718, Mir758, Mir759,
Mir92-1, Mir93, Mll2, mmu-let-7e-3p, mmu-let-7e-5p, mmu-miR-100-3p, mmu-miR-100-5p, mmu-miR-106b-3p, mmu-miR-106b-5p, mmu-miR-1188-3p, mmu-miR-1188-5p, mmu-miR-1193-3p, mmu-miR-1193-5p, mmu-miR-1197-3p, mmu-miR-1197-5p, mmu-miR-124-3p, mmu-miR-124-5p, mmu-miR-1249-3p, mmu-miR-1249-5p, mmu-miR-125a-3p, mmu-miR-125a-5p, mmu-miR-127-3p, mmu-miR-127-5p, mmu-miR-128-2-5p, mmu-miR-128-3p,
mmu-miR-1306-3p, mmu-miR-1306-5p, mmu-miR-133b-3p, mmu-miR-133b-5p, mmu-miR-136-3p, mmu-miR-136-5p, mmu-miR-142-3p, mmu-miR-142-5p, mmu-miR-143-3p, mmu-miR-143-5p, mmu-miR-144-3p, mmu-miR-144-5p, mmu-miR-145a-3p, mmu-miR-145a-5p, mmu-miR-148a-3p, mmu-miR-148a-5p, mmu-miR-148b-3p, mmu-miR-148b-5p, mmu-miR-17-3p, mmu-miR-17-5p, mmu-miR-182-3p, mmu-miR-182-5p, mmu-miR-184-3p, mmu-miR-184-5p, mmu-miR-187-3p,
mmu-miR-187-5p, mmu-miR-1894-3p, mmu-miR-1894-5p, mmu-miR-18a-3p, mmu-miR-18a-5p, mmu-miR-190a-3p, mmu-miR-190a-5p, mmu-miR-192-3p, mmu-miR-192-5p, mmu-miR-1930-3p, mmu-miR-1930-5p, mmu-miR-194-2-3p, mmu-miR-194-5p, mmu-miR-1941-3p, mmu-miR-1941-5p, mmu-miR-1943-3p, mmu-miR-1943-5p, mmu-miR-1982-5p, mmu-miR-1982.1-3p, mmu-miR-1982.2-3p, mmu-miR-199a-3p, mmu-miR-199a-5p, mmu-miR-19a-3p, mmu-miR-19a-5p, mmu-miR-19b-1-5p,
mmu-miR-19b-3p, mmu-miR-20a-3p, mmu-miR-20a-5p, mmu-miR-216b-3p, mmu-miR-216b-5p, mmu-miR-21a-3p, mmu-miR-21a-5p, mmu-miR-25-3p, mmu-miR-25-5p, mmu-miR-291b-3p, mmu-miR-291b-5p, mmu-miR-293-3p, mmu-miR-293-5p, mmu-miR-294-3p, mmu-miR-294-5p, mmu-miR-295-3p, mmu-miR-295-5p, mmu-miR-297a-5p, mmu-miR-299a-3p, mmu-miR-299a-5p, mmu-miR-29a-3p, mmu-miR-29a-5p, mmu-miR-3057-3p, mmu-miR-3057-5p, mmu-miR-3063-3p,
mmu-miR-3063-5p, mmu-miR-3064-3p, mmu-miR-3064-5p, mmu-miR-3066-3p, mmu-miR-3066-5p, mmu-miR-3069-3p, mmu-miR-3069-5p, mmu-miR-3075-3p, mmu-miR-3075-5p, mmu-miR-3076-3p, mmu-miR-3076-5p, mmu-miR-3077-3p, mmu-miR-3077-5p, mmu-miR-3094-3p, mmu-miR-3094-5p, mmu-miR-31-3p, mmu-miR-31-5p, mmu-miR-3113-3p, mmu-miR-3113-5p, mmu-miR-323-3p, mmu-miR-323-5p, mmu-miR-324-3p, mmu-miR-324-5p, mmu-miR-326-3p, mmu-miR-326-5p,
mmu-miR-329-3p, mmu-miR-329-5p, mmu-miR-341-3p, mmu-miR-341-5p, mmu-miR-344-3p, mmu-miR-344-5p, mmu-miR-361-3p, mmu-miR-361-5p, mmu-miR-380-3p, mmu-miR-380-5p, mmu-miR-411-3p, mmu-miR-411-5p, mmu-miR-434-3p, mmu-miR-434-5p, mmu-miR-452-3p, mmu-miR-452-5p, mmu-miR-455-3p, mmu-miR-455-5p, mmu-miR-465a-3p, mmu-miR-465a-5p, mmu-miR-465b-3p, mmu-miR-465b-5p, mmu-miR-466b-3p, mmu-miR-466b-5p, mmu-miR-466f-3p,
mmu-miR-466f-5p, mmu-miR-466i-3p, mmu-miR-466i-5p, mmu-miR-466o-3p, mmu-miR-466o-5p, mmu-miR-467a-3p, mmu-miR-467a-5p, mmu-miR-467c-3p, mmu-miR-467c-5p, mmu-miR-468-3p, mmu-miR-468-5p, mmu-miR-493-3p, mmu-miR-493-5p, mmu-miR-494-3p, mmu-miR-494-5p, mmu-miR-5129-3p, mmu-miR-5129-5p, mmu-miR-5132-3p, mmu-miR-5132-5p, mmu-miR-5615-3p, mmu-miR-5615-5p, mmu-miR-5617-3p, mmu-miR-5617-5p, mmu-miR-669a-3-3p, mmu-miR-669a-3p,
mmu-miR-669a-5p, mmu-miR-669d-2-3p, mmu-miR-669d-5p, mmu-miR-671-3p, mmu-miR-671-5p, mmu-miR-679-3p, mmu-miR-679-5p, mmu-miR-683, mmu-miR-684, mmu-miR-698-3p, mmu-miR-698-5p, mmu-miR-700-3p, mmu-miR-700-5p, mmu-miR-702-3p, mmu-miR-702-5p, mmu-miR-743a-3p, mmu-miR-743a-5p, mmu-miR-743b-3p, mmu-miR-743b-5p, mmu-miR-758-3p, mmu-miR-758-5p, mmu-miR-760-3p, mmu-miR-760-5p, mmu-miR-7a-1-3p, mmu-miR-7a-5p,
mmu-miR-92a-1-5p, mmu-miR-92a-3p, mmu-miR-93-3p, mmu-miR-93-5p, mmu-miR-99b-3p, mmu-miR-99b-5p, Mogat2, Mpped2, Mrps24, Mtmr10, Myo7a, Myoz3, Myt1, Naa38, Nav3, Nctc1, Ndp, Ndufaf3, Nek8, Neurog3, Nherf2, Nlgn3, Nono, Npepps, Nprl3,
Npy5r, Nr2f1os, Nr5a1, Nrp2, Nsg1, Nudt21, Nufip2, Nxph4, Obsl1, Odad1, Omp, Or2b11, Or52e5, Ost4, Oxr1, Oxsr1, Oxtr, Pabir1, Pappa2, Particl, Pbld2, Pcdhga12, Pcsk4, Pde4a, Pdgfa,
Pdss2, Pfdn4, Phc2, Phf3, Phox2b, Pigbos1, Pip4p1, Pkia, Plagl2, Plcl2, Plec, Plekha6, Plekhg6, Plod1, Plxnb3, Pno1, Polh, Polr1g, Pou3f4, Ppa1, Ppard, Ppp1r1b, Ppp4r3b, Prelid1, Prob1,
Prrt1, Prss56, Psmc4, Psmc6, Ptch1, Ptchd1, Pum1, Pyy, Qser1, Rab1, Rab31, Rab43, Rai1, Ranbp6, Rasal2, Rbm47, Rbms2, Rce1, Rfx1, Rilp, Rimbp3, Rims3, Rnf38, Rnpc3, Rorc,
Rpl8, Rps25, Rps6kb1, Rspo4, Rtn4r, Runx1, S100a5, Sall1, Scarna8, Sema3d, Septin8, Setbp1, Sez6l2, Sh2b3, Sh2d4b, Sh3tc2, Shank3, Shkbp1, Six2, Six3os1, Slc18a2, Slc33a2, Slc35b2, Slc38a12, Slc39a4,
Slc39a7, Slc43a1, Slc6a19, Slc6a2, Slc6a9, Slk, Smad3, Smad5, Smarcd2, Smpd3, Smtnl2, Snora2b, Snord66, Snw1, Snx21, Sorcs2, Sowahb, Sox3, Sp3os, Sp4, Sp9, Speg, Sphk1, Spry4, Srr,
Ssna1, Ssr2, Ssu2, Stt3a, Syt4, Tal1, Taok2, Tbc1d10c, Tbx19, Tgfb1, Tln1, Tmem14c, Tmem170b, Tmem196, Tmem198, Tmem9, Tmsb10, Tnfaip8, Tnfrsf11a, Tnfrsf21, Tnrc18, Toe1, Tph2, Tradd, Trak1,
Trim15, Trp53, Trpt1, Tspan2, Ttbk2, Tubb3, Tubb4b, Tymp, Tyw2, Ube2h, Uqcc5, Urod, Ush1g, Vash1, Vdr, Vgf, Vmo1, Vps18, Vstm2l, Vwa5b2, Vwa8, Wbp4, Wnt8b, Xkr6, Xpnpep2,
Ydjc, Yes1, Zbtb44, Zc3h7b, Zcchc2, Zcchc24, Zdhhc17, Zdhhc9, Zfp316, Zfp36l2, Zfp503, Zfp536, Zfp641, Zfp652os, Zfp800, Zfpm1, Zmat2, Zmynd8, Zscan29
